abnormal body temperature
Mus musculus (genes given as human orthologs), Harmonizome dataset MPO Gene-Phenotype Associations

deviation in the level of heat natural to a living being (Mammalian Phenotype Ontology, MP_0005535)

Link: http://www.informatics.jax.org/searches/Phat.cgi?id=MP:0005535
Set type: phenotype
Association: gene-phenotype associations from phenotyping studies of knockout mice
Measurement: association by various assays depending on phenotype

Genes (94):
NCOA3, IGHG1, EDN2, PPARG, STX11, CHRNA4, SIK3, FCER2, PTPN1, NLRC3, OPA3, PRKG1, GTF2IRD1, IDUA, CSPG4, PRF1, NDUFS4, CCDC7, NR1H4, PITX3, MGLL, NTSR1, MOGAT2, FFAR3, RAB27A,
HRH3, SERPINE1, DGAT2, GPD2, CIDEC, CHRM3, SERTAD2, HSPA1B, SOD2, OMA1, STAT6, PLA2G3, TLR4, GRK5, TK2, SLC27A5, BCAT2, HADH, PROKR2, SLC6A2, ABCG1, NOS3, KL, FAAH, UMOD,
ATOX1, MECP2, DRD2, AGRP, KCNAB2, HTR2C, TNKS, UCP1, RYR1, CAMKK2, MLXIPL, NHLH2, AGTR2, NCOR2, AGPAT2, PRLR, IL6, TSC1, VAMP7, TPH2, DUSP1, SCG5, KIT, ANGPTL6, TGFB1,
CYP1A2, THRA, TAAR1, GHR, BSCL2, PNPLA8, LEPR, PROKR1, LEP, CRTC3, PRKN, ACHE, PRKAR2B, PDYN, CBL, LGMN, MCHR1, SLC18A2, CAV1
